Organism: Homo sapiens
Source: Orphanet rare diseases and associated genes

Associated genes (1):
- TIMM50 (translocase of inner mitochondrial membrane 50): disease-causing germline mutation(s), PMID:27573165

Disease: 3-methylglutaconic aciduria type 9
A rare organic aciduria characterized by early onset of global developmental delay with severe intellectual disability, seizures, and 3-methylglutaconic aciduria. Additional features are hypotonia, hyperactivity and aggressive behavior, optic atrophy, or spasticity. Brain imaging may show generalized cerebral atrophy and white matter abnormalities.
Identifier: ORPHA:505216
Parent terms: is a 3-methylglutaconic aciduria; is a Neurometabolic disease; is a Amino acid or protein metabolism disease with epilepsy; is a Rare syndromic intellectual disability without multiple congenital anomalies/dysmorphic syndrome
